Organism: Caenorhabditis elegans
Source: WormBase anatomy annotations

Genes expressed here (7):
- hcp-3 (Histone H3-like centromeric protein hcp-3): uncertain, WBPaper00005281
- egl-18 (Putative transcription factor egl-18): WBPaper00004833
- elt-6 (Transcription factor elt-6): WBPaper00004833
- ceh-13 (Homeobox protein ceh-13): WBPaper00002941; WBPaper00003508
- hlh-14 (Helix-loop-helix protein 14): partial, WBPaper00039776
- nhr-2 (Nuclear hormone receptor family member nhr-2): WBPaper00040986 | uncertain, WBPaper00002779
- pes-1 (Forkhead box protein pes-1): WBPaper00040986; WBPaper00001926

Genes expressed here: WBPaper00040986 (15):
- aptf-4 (Transcription factor aptf-4)
- B0310.2 (C2H2-type domain-containing protein;Putative zinc finger protein B0310.2)
- egl-27 (Egg-laying defective protein 27;GATA-type domain-containing protein)
- F38C2.7 (C3H1-type domain-containing protein)
- his-72 (Histone H3.3 type 2)
- hlh-26 (Helix-loop-helix protein 26)
- hmg-11 (HMG)
- hnd-1 (Hand transcription factor 1)
- hsp-3 (Heat shock 70 kDa protein C)
- ref-1 (Regulator of fusion ref-1)
- sdz-28 (BTB domain-containing protein)
- sdz-38 (C2H2-type domain-containing protein)
- tbx-11 (Putative T-box protein 11)
- tbx-37 (T-box protein 37)
- tbx-38 (T-box protein 38)

Structure: ABalppp
embryonic cell
Identifier: WBbt:0006048
Parent terms: is a embryonic cell
